PAF1 (PAF1 component of Paf1/RNA polymerase II complex)
Homo sapiens, TransmiR v3, ChIP-seq

Level 1: binding at a predicted promoter (148):
hsa-let-7a-2, hsa-let-7a-3, hsa-let-7b, hsa-mir-100, hsa-mir-10393, hsa-mir-10396a, hsa-mir-10396b, hsa-mir-10397, hsa-mir-10401, hsa-mir-10526, hsa-mir-106b, hsa-mir-12130, hsa-mir-12136, hsa-mir-1234, hsa-mir-1244-1, hsa-mir-1244-2, hsa-mir-1248, hsa-mir-125b-1, hsa-mir-128-2, hsa-mir-1281, hsa-mir-1282, hsa-mir-1284, hsa-mir-1288, hsa-mir-1302-10, hsa-mir-1302-2,
hsa-mir-1302-3, hsa-mir-130b, hsa-mir-141, hsa-mir-142, hsa-mir-146b, hsa-mir-15a, hsa-mir-15b, hsa-mir-16-1, hsa-mir-16-2, hsa-mir-17, hsa-mir-181a-2, hsa-mir-181b-2, hsa-mir-18a, hsa-mir-190a, hsa-mir-19a, hsa-mir-19b-1, hsa-mir-200c, hsa-mir-203b, hsa-mir-20a, hsa-mir-21, hsa-mir-219a-1, hsa-mir-223, hsa-mir-2355, hsa-mir-25, hsa-mir-301b,
hsa-mir-302a, hsa-mir-302b, hsa-mir-302c, hsa-mir-302d, hsa-mir-3138, hsa-mir-3143, hsa-mir-3153, hsa-mir-3178, hsa-mir-3180-2, hsa-mir-3188, hsa-mir-3189, hsa-mir-3190, hsa-mir-3198-2, hsa-mir-330, hsa-mir-3605, hsa-mir-3613, hsa-mir-3619, hsa-mir-3648-1, hsa-mir-3648-2, hsa-mir-3649, hsa-mir-367, hsa-mir-3912, hsa-mir-3917, hsa-mir-3926-1, hsa-mir-4256,
hsa-mir-4292, hsa-mir-4304, hsa-mir-4321, hsa-mir-4420, hsa-mir-4444-1, hsa-mir-4466, hsa-mir-4477a, hsa-mir-4505, hsa-mir-4507, hsa-mir-4508, hsa-mir-4521, hsa-mir-4522, hsa-mir-4530, hsa-mir-4537, hsa-mir-4538, hsa-mir-4539, hsa-mir-4638, hsa-mir-4639, hsa-mir-4666a, hsa-mir-4681, hsa-mir-4685, hsa-mir-4706, hsa-mir-4736, hsa-mir-4747, hsa-mir-4761,
hsa-mir-4763, hsa-mir-4793, hsa-mir-5087, hsa-mir-5188, hsa-mir-5194, hsa-mir-548aa-2, hsa-mir-548aw, hsa-mir-548e, hsa-mir-5584, hsa-mir-559, hsa-mir-564, hsa-mir-5684, hsa-mir-5693, hsa-mir-6077, hsa-mir-6084, hsa-mir-612, hsa-mir-613, hsa-mir-616, hsa-mir-626, hsa-mir-629, hsa-mir-6505, hsa-mir-6511a-2, hsa-mir-6515, hsa-mir-6516, hsa-mir-6529,
hsa-mir-663a, hsa-mir-6724-1, hsa-mir-6724-2, hsa-mir-6724-3, hsa-mir-6724-4, hsa-mir-6740, hsa-mir-6757, hsa-mir-6770-2, hsa-mir-6775, hsa-mir-6810, hsa-mir-6819, hsa-mir-6857, hsa-mir-6859-2, hsa-mir-6883, hsa-mir-6886, hsa-mir-7-3, hsa-mir-7111, hsa-mir-7705, hsa-mir-7845, hsa-mir-7850, hsa-mir-92a-1, hsa-mir-93, hsa-mir-9898

Level 2: binding at a promoter supported by high-throughput data (114):
hsa-mir-3064 hsa-mir-632 hsa-mir-4315-2 hsa-let-7f-2 hsa-mir-4512 hsa-mir-3614 hsa-mir-3177 hsa-mir-636 hsa-mir-4766 hsa-mir-30e hsa-mir-6805 hsa-mir-4644 hsa-mir-937 hsa-mir-4786 hsa-mir-320a hsa-mir-6849 hsa-mir-3137 hsa-mir-4655 hsa-mir-1302-11 hsa-mir-1909 hsa-mir-5692b hsa-mir-6769a hsa-mir-3941 hsa-mir-5089 hsa-mir-1256
hsa-mir-6781 hsa-mir-30d hsa-mir-4738 hsa-mir-107 hsa-mir-4457 hsa-mir-4765 hsa-mir-30c-1 hsa-mir-191 hsa-mir-6848 hsa-mir-548l hsa-mir-647 hsa-mir-6882 hsa-mir-4498 hsa-mir-3142 hsa-mir-3157 hsa-mir-5047 hsa-mir-6514 hsa-mir-3909 hsa-mir-33b hsa-mir-7974 hsa-mir-1302-5 hsa-mir-4727 hsa-let-7i hsa-mir-150 hsa-mir-3162
hsa-mir-1226 hsa-let-7a-1 hsa-mir-4489 hsa-mir-6768 hsa-mir-324 hsa-mir-491 hsa-mir-6766 hsa-mir-27a hsa-mir-6791 hsa-mir-1304 hsa-mir-98 hsa-mir-548ar hsa-mir-1539 hsa-mir-643 hsa-mir-4482 hsa-mir-6070 hsa-mir-5695 hsa-mir-5006 hsa-mir-6748 hsa-mir-6777 hsa-mir-4658 hsa-mir-939 hsa-mir-6079 hsa-mir-4506 hsa-mir-6859-1
hsa-mir-3115 hsa-mir-24-2 hsa-mir-627 hsa-mir-1296 hsa-mir-4651 hsa-mir-3136 hsa-mir-6752 hsa-mir-140 hsa-mir-1287 hsa-mir-5091 hsa-mir-637 hsa-mir-6719 hsa-mir-4295 hsa-mir-3193 hsa-let-7d hsa-mir-5585 hsa-mir-7-1 hsa-mir-4751 hsa-mir-23a hsa-mir-6859-3 hsa-mir-1914 hsa-mir-6802 hsa-mir-5697 hsa-mir-425 hsa-mir-203a
hsa-let-7f-1 hsa-mir-3192 hsa-mir-6835 hsa-mir-4485 hsa-mir-6804 hsa-mir-6803 hsa-mir-31 hsa-mir-562 hsa-mir-30b hsa-mir-4745 hsa-mir-3128 hsa-mir-4663 hsa-mir-146a hsa-mir-4714
